osmosensory signaling pathway
Canis lupus familiaris, Gene Ontology annotations

The series of molecular signals initiated in response to osmotic change.

Identifier: GO:0007231
Synonyms: osmolarity sensing; osmolarity sensing signaling pathway; osmolarity sensing signalling pathway; osmosensory signal transduction; osmosensory signalling pathway; signal transduction during osmotic stress
Parent terms: is a intracellular signal transduction; is a cellular response to osmotic stress
Aspect: biological process
Evidence codes: IBA biological aspect of ancestor; IEA electronic annotation

Genes annotated directly (4):
- SCN7A (sodium voltage-gated channel alpha subunit 7): involved in, IEA
- OXSR1 (oxidative stress responsive kinase 1): involved in, IEA
- TRPV4 (transient receptor potential cation channel subfamily V member 4): involved in, IBA; IEA
- TRPV3 (transient receptor potential cation channel subfamily V member 3): involved in, IBA; IEA
